Organism: Homo sapiens
Source: HGNC gene groups

Members (4):
EYA1, EYA2, EYA3, EYA4

Gene group: EYA transcriptional coactivator and phosphatases (EYA)
References: PMID:17341163.
Identifier: HGNC group 1044
Parent terms: subgroup of HAD Asp-based protein phosphatases
